# tRNA aminoacylation for protein translation (GO:0006418)

Organism: Saccharomyces cerevisiae
Source: YeastEnrichr library GO Biological Process 2018
Set type: genes annotated to a Gene Ontology biological process

Genes (36):
FRS2, HTS1, MSM1, VAS1, NAM2, ISM1, GRS1, WRS1, GLN4, MSR1, CDC60, SLM5, CRS1, YDR341C, MSK1, GUS1, SES1, MSF1, THS1, AIM10, MSE1, TYS1, DIA4, ARC1, GRS2,
DPS1, YHR020W, ILS1, MST1, FRS1, KRS1, BMT5, MES1, MSW1, ALA1, DED81
